# NADP+ biosynthetic process

Organism: Candidozyma auris
Source: Gene Ontology annotations
Aspect: biological process
Evidence codes: IEA electronic annotation

The chemical reactions and pathways resulting in the formation of nicotinamide adenine dinucleotide phosphate (NADP+) from NAD+. NADP+ is a coenzyme that interconverts with its reduced form, NADPH, in many redox and biosynthetic reactions.

Genes annotated directly (2):
- CJI97_002316: acts upstream of or within, IEA
- CJI97_004704: acts upstream of or within, IEA

Identifier: GO:0006741
Synonyms: NADP (oxidized) biosynthesis; NADP (oxidized) biosynthetic process; NADP (reduced) biosynthesis; NADP (reduced) biosynthetic process; NADP anabolism; NADP biosynthesis
Parent terms: is a purine nucleotide biosynthetic process; is a NADP+ metabolic process; is a nicotinamide nucleotide biosynthetic process; is a NAD+ metabolic process
